# hypoparathyroidism-retardation-dysmorphism syndrome

Organism: Xenopus laevis
Source: Alliance of Genome Resources disease annotations
Evidence codes: IEA electronic annotation

A syndrome characterized by permanent parathyroid hormone (PTH) deficiency, hypocalcemia, hyperphosphatemia, facial anomalies, and psychomotor retardation that has material basis in homozygous or compound heterozygous mutation in the TBCE gene on chromosome 1q42.3.

Associated genes (1):
- tbce.L (tubulin folding cofactor E L homeolog): implicated via orthology, IEA based on TBCE (Hsa)

Identifier: DOID:0060348
Synonyms: congenital hypoparathyroidism associated with dysmorphism, growth retardation, and developmental delay; HRDS; HRD syndrome; Hypoparathyroidism with short stature, mental retardation, and seizures; Sanjad-Sakati syndrome
Parent terms: is a autosomal recessive disease; is a intellectual disability; is a hypoparathyroidism; is a visual epilepsy; is a syndrome; is a osteochondrodysplasia; is a Growth Disorders; is a Multiple Abnormalities
